Organism: Homo sapiens
Source: Gene Ontology annotations
Aspect: molecular function
Evidence codes: IBA biological aspect of ancestor; IDA direct assay; IEA electronic annotation; ISS sequence or structural similarity

Genes annotated directly (3):
- TARS3 (threonyl-tRNA synthetase 3): enables, IEA; ISS; IBA
- TARS2 (threonyl-tRNA synthetase 2, mitochondrial): enables, IDA PMID:26811336; IEA; IBA
- TARS1 (threonyl-tRNA synthetase 1): enables, IDA PMID:25824639; IEA; ISS; IBA

GO term: threonine-tRNA ligase activity
Catalysis of the reaction: ATP + L-threonine + tRNA(Thr) = AMP + diphosphate + L-threonyl-tRNA(Thr).
Identifier: GO:0004829
Synonyms: threonyl-tRNA synthetase activity
Parent terms: is a aminoacyl-tRNA ligase activity
